Organism: Mus musculus
Source: Alliance of Genome Resources disease annotations
Evidence codes: IEA electronic annotation

Associated genes (2):
- Stt3a (STT3, subunit of the oligosaccharyltransferase complex, homolog A (S. cerevisiae)): implicated via orthology, IEA based on STT3 (Sce), STT3A (Hsa)
- Stt3b (STT3, subunit of the oligosaccharyltransferase complex, homolog B (S. cerevisiae)): implicated via orthology, IEA based on STT3 (Sce)

Disease: congenital disorder of glycosylation Iw
A congenital disorder of glycosylation I that is characterized by developmental delay, intellectual disability, failure to thrive, hypotonia and seizures and has material basis in homozygous mutation in the STT3A gene on chromosome 11q24.
Identifier: DOID:0080572
Synonyms: CDG1W; CDG Iw; CDGIw; CDG syndrome type Iw; congenital disorder of glycosylation 1w; congenital disorder of glycosylation type 1W
Parent terms: is a congenital disorder of glycosylation type I; is a autosomal recessive disease
